Organism: Homo sapiens
Source: Human Phenotype Ontology gene annotations

Genes with this phenotype in their diseases (1):
- BTK (Bruton tyrosine kinase): Bruton-type agammaglobulinemia (OMIM:300755, 1/1)

Phenotype: Complete or near-complete absence of specific antibody response to protein-conjugated Haemophilus influenzae type b vaccine
The inability to synthesize postvaccination antibodies against a protein-conjugated Haemophilus influenzae type b (Hib) antigen, as measured by antibody titer determination following vaccination.
Identifier: HP:0410303
Parent terms: is a Decreased specific antibody response to protein-conjugated polysaccharide vaccine
